Regulator: HIRA (histone cell cycle regulator)
Species: Homo sapiens
Database: RegNetwork

Targets (11):
- ASF1A (anti-silencing function 1A histone chaperone)
- CCNA2 (cyclin A2)
- CDK2 (cyclin dependent kinase 2)
- H2BC21 (H2B clustered histone 21)
- H2BC5 (H2B clustered histone 5)
- H3-3B (H3.3 histone B)
- HIRIP3 (HIRA interacting protein 3)
- NFU1 (NFU1 iron-sulfur cluster scaffold)
- PAX7 (paired box 7)
- PLB1 (phospholipase B1)
- UPF1 (UPF1 RNA helicase and ATPase)
